iModulon: Pentose and glucuronate iModulon
Species: Pseudomonas putida KT2440
Database: iModulonDB, dataset precise321
Function: Pentose and glucuronate interconversions
Category: Carbon
Method: independent component analysis of an RNA expression compendium
Expression variance explained: 0.86%

Member genes:
- PP_2540: Oxidoreductase, short-chain dehydrogenase/reductase family [Lipid transport and metabolism]
- PP_2585: Alpha-ketoglutaric semialdehyde dehydrogenase [Energy production and conversion]
- fucD (PP_2831): L-fuconate dehydratase [Cell wall/membrane/envelope biogenesis]
- PP_2834: Putative D-galactarate dehydratase/Altronate dehydratase [Carbohydrate transport and metabolism]
- PP_2835: putative oxidoreductase [Energy production and conversion]
- PP_2836: putative 2-keto-3-deoxyxylonate dehydratase [Energy production and conversion]
- PP_2837: putative uronate transporter [Carbohydrate transport and metabolism]
- PP_2838: conserved protein of unknown function [Replication, recombination and repair]
- PP_4663: conserved transmembrane protein of unknown function [Function unknown]
